Organism: Schizosaccharomyces pombe
Source: Gene Ontology annotations
Aspect: cellular component
Further genes annotated only to more specific terms: 4881
Evidence codes: ND no data

Genes annotated directly: is active in, ND (128):
- ahk1 (protein ahk1)
- but2 (But2 family protein But2)
- chs1 (chitin synthase I)
- dcw1 (mannan endo-1,6-alpha-mannosidase)
- ecl3 (protein Ecl3)
- ftm4 (transmembrane helix domain-containing protein)
- ftm6 (transmembrane helix domain-containing protein)
- fzr2 (meiotic fizzy-related APC coactivator Fzr2)
- hry1 (cation-binding HHE domain-containing protein)
- lsd90 (protein Lsd90)
- mat3-Mi (mating type M-specific polypeptide Mi at silenced MAT3 locus)
- meu1 (protein meu1-1)
- meu27 (protein Meu27)
- mug126 (protein mug126)
- mug128 (protein mug128)
- mug132 (protein Mug132)
- mug151 (transcriptional regulator HCNGP-like protein)
- mug37 (protein mug37)
- mug4 (protein mug4)
- mug45 (protein mug45)
- mug68 (protein mug68)
- mug9 (protein mug9)
- mug97 (protein mug97)
- nce101 (non-classical export protein 1)
- new13 (protein new13)
- new22 (protein new22)
- new25 (protein new25)
- new4 (protein new4)
- npp1 (nucleotide pyrophosphatase)
- ppk33 (serine/threonine protein kinase Ppk33)
- prl46 (Schizosaccharomyces specific protein)
- prl65 (protein prl65)
- prp4 (serine/threonine protein kinase Prp4)
- pvg5 (Golgi 4,6-pyruvylated galactose (PvGal) residue biosynthesis protein Pvg5)
- smp1 (protein Smp1)
- smp2 (protein smp2)
- smp4 (protein Smp4)
- SPOM_SPAC1071.13 (uncharacterized protein)
- SPOM_SPAC11D3.03C (uncharacterized protein)
- SPOM_SPAC11D3.10 (cysteine desulfurase nifs family protein)
- SPOM_SPAC11D3.11C (Zn(II)2Cys6 transcription factor domain-containing protein)
- SPOM_SPAC11D3.19 (uncharacterized protein)
- SPOM_SPAC1565.03 (uncharacterized protein)
- SPOM_SPAC15E1.02C (uncharacterized protein)
- SPOM_SPAC16C9.01C (carbohydrate kinase)
- SPOM_SPAC16E8.05C (protein mde1)
- SPOM_SPAC17A5.19 (uncharacterized protein)
- SPOM_SPAC1952.04C (uncharacterized protein)
- SPOM_SPAC1B2.06 (uncharacterized protein)
- SPOM_SPAC212.01C (uncharacterized protein)
- SPOM_SPAC222.17 (uncharacterized protein)
- SPOM_SPAC23C4.04C (uncharacterized protein)
- SPOM_SPAC23D3.17 (uncharacterized protein)
- SPOM_SPAC23H4.21 (uncharacterized protein)
- SPOM_SPAC27D7.09C (But2 family protein)
- SPOM_SPAC27D7.11C (But2 family protein)
- SPOM_SPAC27E2.14 (uncharacterized protein)
- SPOM_SPAC32A11.02C (uncharacterized protein)
- SPOM_SPAC4G9.19 (DNAJB family protein)
- SPOM_SPAC4G9.22 (uncharacterized protein)
- SPOM_SPAC4H3.16 (uncharacterized protein)
- SPOM_SPAC652.01 (BC10 family protein)
- SPOM_SPAC688.16 (uncharacterized protein)
- SPOM_SPAC6F6.04C (transporter)
- SPOM_SPAC750.03C (methyltransferase)
- SPOM_SPAC750.08C (NAD-dependent malic enzyme)
- SPOM_SPAC959.06C (uncharacterized protein)
- SPOM_SPAC959.11 (uncharacterized protein)
- SPOM_SPAC977.03 (methyltransferase)
- SPOM_SPAC977.06 (uncharacterized protein)
- SPOM_SPAPB1A11.02 (esterase/lipase)
- SPOM_SPAPB1A11.03 (L-lactate dehydrogenase (cytochrome))
- SPOM_SPAPB2B4.07 (ubiquitin UBTD1 family protein)
- SPOM_SPBC1348.06C (Vel1p domain-containing protein)
- SPOM_SPBC1348.15 (uncharacterized protein)
- SPOM_SPBC14C8.11C (uncharacterized protein)
- SPOM_SPBC15D4.08C (uncharacterized protein)
- SPOM_SPBC16A3.17C (transporter)
- SPOM_SPBC16H5.12C (uncharacterized protein)
- SPOM_SPBC1773.04 (methylglyoxyl reductase (NADPH-dependent))
- SPOM_SPBC18E5.09C (uncharacterized protein)
- SPOM_SPBC18H10.09 (zf-CHY type zinc finger protein)
- SPOM_SPBC21B10.02 (uncharacterized protein)
- SPOM_SPBC21B10.15 (uncharacterized protein)
- SPOM_SPBC21C3.14C (uncharacterized protein)
- SPOM_SPBC23G7.14 (uncharacterized protein)
- SPOM_SPBC2A9.14 (uncharacterized protein)
- SPOM_SPBC30B4.09 (uncharacterized protein)
- SPOM_SPBC337.02C (uncharacterized protein)
- SPOM_SPBC337.11 (peptidase)
- SPOM_SPBC3H7.05C (uncharacterized protein)
- SPOM_SPBC405.02C (uncharacterized protein)
- SPOM_SPBC651.04 (uncharacterized protein)
- SPOM_SPBC651.07 (uncharacterized protein)
- SPOM_SPBCPT2R1.01C (uncharacterized protein)
- SPOM_SPBCPT2R1.04C (uncharacterized protein)
- SPOM_SPBP23A10.17 (uncharacterized protein)
- SPOM_SPBPB2B2.14C (uncharacterized protein)
- SPOM_SPBPB2B2.15 (Vel1p domain-containing protein)
- SPOM_SPBPB2B2.18 (uncharacterized protein)
- SPOM_SPCC1259.16 (uncharacterized protein)
- SPOM_SPCC1450.12 (uncharacterized protein)
- SPOM_SPCC1682.06 (uncharacterized protein)
- SPOM_SPCC1884.01 (uncharacterized protein)
- SPOM_SPCC553.12C (transmembrane transporter)
- SPOM_SPCC569.01C (uncharacterized protein)
- SPOM_SPCC569.02C (uncharacterized protein)
- SPOM_SPCC569.04 (uncharacterized protein)
- SPOM_SPCC569.09 (uncharacterized protein)
- SPOM_SPCC584.16C (uncharacterized protein)
- SPOM_SPCC594.03 (uncharacterized protein)
- SPOM_SPCC61.05 (uncharacterized protein)
- SPOM_SPCC622.01C (uncharacterized protein)
- SPOM_SPCC622.06C (uncharacterized protein)
- SPOM_SPCC736.02 (uncharacterized protein)
- SPOM_SPCC736.13 (dehydrogenase)
- SPOM_SPCC737.04 (uncharacterized protein)
- SPOM_SPCC757.02C (epimarase)
- SPOM_SPCC757.05C (peptidase family M20 protein involved in glutathione catabolism)
- SPOM_SPCC794.16 (uncharacterized protein)
- SPOM_SPCP20C8.02C (uncharacterized protein)
- tam10 (protein tam10)
- tam11 (protein tam11)
- tam12 (protein tam12)
- tam13 (protein tam13)
- tam5 (protein tam5)
- tam8 (protein tam8)
- trm140 (tRNA (cytosine) methyltransferase)

GO term: cellular_component
A location, relative to cellular compartments and structures, occupied by a macromolecular machine. There are three types of cellular components described in the gene ontology: (1) the cellular anatomical entity where a gene product carries out a molecular function (e.g., plasma membrane, cytoskeleton) or membrane-enclosed compartments (e.g., mitochondrion); (2) virion components, where viral proteins act, and (3) the stable macromolecular complexes of which gene product are parts (e.g., the clathrin complex).
Identifier: GO:0005575
Synonyms: cell or subcellular entity; cellular component
Child terms with annotated genes: protein-containing complex (1982); cellular anatomical structure (4929)
